Organism: Drosophila melanogaster
Source: Gene Ontology annotations
Aspect: biological process
Evidence codes: IBA biological aspect of ancestor

Genes annotated directly (1):
- Cep97 (Centrosomal protein 97kDa): involved in, IBA

GO term: negative regulation of cilium assembly
Any process that stops, prevents or reduces the frequency, rate or extent of cilium assembly.
Identifier: GO:1902018
Synonyms: down regulation of ciliogenesis; down regulation of cilium assembly; down-regulation of ciliogenesis; down-regulation of cilium assembly; downregulation of ciliogenesis; downregulation of cilium assembly
Parent terms: is a negative regulation of plasma membrane bounded cell projection assembly; is a regulation of cilium assembly; is a negative regulation of organelle assembly
Regulates: negatively regulates cilium assembly
